# periventricular nodular heterotopia 9

Organism: Drosophila melanogaster
Source: Alliance of Genome Resources disease annotations
Evidence codes: IEA electronic annotation

A periventricular nodular heterotopia characterized as a malformation of cortical development that has material basis in heterozygous mutation in the MAP1B gene on chromosome 5q13.

Associated genes (1):
- futsch (futsch): implicated via orthology, IEA based on MAP1B (Hsa)

Identifier: DOID:0061246
Synonyms: PVNH9
Parent terms: is a periventricular nodular heterotopia; is a autosomal dominant disease
